Organism: Schizosaccharomyces pombe
Source: Gene Ontology annotations
Aspect: biological process
Evidence codes: IBA biological aspect of ancestor; IEA electronic annotation

Genes annotated directly (4):
- mas2 (putative MPP complex alpha subunit Mas2): involved in, IBA
- mmp1 (endopeptidase catalytic subunit): involved in, IBA
- mmp2 (endopeptidase catalytic subunit): involved in, IEA; IBA
- tom5 (TOM complex subunit Tom5): involved in, IBA

Further genes annotated to more specific terms (38):
tim15 tim44 tim23 mba1 oxa102 tim9 oxa101 hsp10 tim17 tim14 ssc1 SPOM_SPAC4H3.01 sam50 pam17 tim10 tim50 mge1 tom20 mdm12 mcp60 mgr2 cox18 xdj1 tom22 mim2
tom7 SPOM_SPBC3E7.11C mmm1 mdm10 mim1 mtx2 tom6 bcs1 tom40 tim21 mtx1 tim16 tom70

GO term: protein localization to mitochondrion
A process in which a protein is transported to, or maintained in, a location within the mitochondrion.
Identifier: GO:0070585
Synonyms: protein localisation in mitochondrion; protein localization in mitochondrion
Parent terms: is a protein localization to organelle
Child terms with annotated genes: protein import into mitochondrial matrix (22); protein insertion into mitochondrial membrane (23); alpha helical protein insertion into mitochondrial outer membrane (3); beta barrel protein insertion into mitochondrial outer membrane (11)
